Organism: Homo sapiens
Source: Harmonizome dataset HMDB Metabolites of Enzymes
Set type: metabolite
Association: protein-metabolite associations by manual literature curation
Measurement: association by literature curation

Genes (42):
ABHD4, ATP10A, ATP10B, ATP10D, ATP11A, ATP11B, ATP11C, ATP8A1, ATP8A2, ATP8B1, ATP8B2, ATP8B3, ATP8B4, ATP9A, CEPT1, NAPEPLD, PEBP1, PEBP4, PEMT, PISD, PLA2G10, PLA2G12B, PLA2G1B, PLA2G2D, PLA2G2E,
PLA2G2F, PLA2G3, PLA2G4A, PLA2G4B, PLA2G5, PLA2G6, PLD1, PLD2, PLD3, PLD4, PLSCR1, PLSCR2, PLSCR3, PLSCR4, PLSCR5, PLTP, SELENOI

Gene list: PE(20:4(8Z,11Z,14Z,17Z)/18:4(6Z,9Z,12Z,15Z))
Link: http://www.hmdb.ca/metabolites/HMDB09426
